Organism: Homo sapiens
Source: DSigDB
Evidence: PubChem bioassay activity

Targets (3):
- CYP19A1 (cytochrome P450 family 19 subfamily A member 1)
- ESR1 (estrogen receptor 1): ER Potency (uM) 0.0809594 uM; Potency 0.0841 uM
- NR1H4 (nuclear receptor subfamily 1 group H member 4)

Compound: Tamibarotene
